Maternal Hypertension
Homo sapiens, Harmonizome dataset DisGeNET Gene-Disease Associations

Increased blood pressure during a pregnancy. (Human Phenotype Ontology, HP_0008071)

Link: https://www.disgenet.org/browser/0/1/0/C0565599
Set type: disease
Association: gene-disease associations curated from genetic association studies
Measurement: genetic association by data aggregation from genome-wide association and other genetic association studies

Genes (50):
SLC6A4 DECR1 FBN1 CCHCR1 LPL CYP3A5 APLN AMH CYP21A2 HPGDS SHBG GRK4 PGF HTR2A COL1A1 AGT PTHLH NR3C2 REN CYP3A4 TIMP1 SELENBP1 MMP1 MPO ACE
MMP9 CHST3 TNF PEX1 AGTR1 MMP7 TRIM8 MIPEP RENBP ZMPSTE24 AUTS2 FA2H MMP2 MTHFR GSTP1 SRD5A2 ATF3 CD46 VPS51 PTGS2 CFI CFH ANGPT2 NOS3 IGF1R
